# UBE2F

Organism: Homo sapiens
Source: miEAA, NPInter precursor

microRNAs (2):
hsa-mir-137, hsa-mir-30c-1
